PMC9414743-NIHMS1797327-supplement-8.xlsx-LNCaP LDN193189-LNCaP LDN Day7 DN
Homo sapiens, Enrichr library Rummagene signatures

Study: PMC9414743
Set type: gene sets mined from supplementary tables of open-access papers
Resource: https://rummagene.com/

Labelled down (32):
- ADRA2A (adrenoceptor alpha 2A)
- AGR2 (anterior gradient 2, protein disulphide isomerase family member)
- ATOH8 (atonal bHLH transcription factor 8)
- CIB2 (calcium and integrin binding family member 2)
- CLEC7A (C-type lectin domain containing 7A)
- DNASE1L3 (deoxyribonuclease 1L3)
- DPP4 (dipeptidyl peptidase 4)
- FOXN1 (forkhead box N1)
- GCG (glucagon)
- GNAI1 (G protein subunit alpha i1)
- GRIN3A (glutamate ionotropic receptor NMDA type subunit 3A)
- GSTA1 (glutathione S-transferase alpha 1)
- GSTA2 (glutathione S-transferase alpha 2)
- GSTA3 (glutathione S-transferase alpha 3)
- GSTA5 (glutathione S-transferase alpha 5)
- HMGCS2 (3-hydroxy-3-methylglutaryl-CoA synthase 2)
- IGFBP3 (insulin like growth factor binding protein 3)
- IL1RN (interleukin 1 receptor antagonist)
- IL36G (interleukin 36 gamma)
- IL36RN (interleukin 36 receptor antagonist)
- LGSN (lengsin, lens protein with glutamine synthetase domain)
- LRFN2 (leucine rich repeat and fibronectin type III domain containing 2)
- LRRC31 (leucine rich repeat containing 31)
- MSMB (microseminoprotein beta)
- NAALAD2 (N-acetylated alpha-linked acidic dipeptidase 2)
- RBM24 (RNA binding motif protein 24)
- SLURP1 (secreted LY6/PLAUR domain containing 1)
- SPRY4 (sprouty RTK signaling antagonist 4)
- TTR (transthyretin)
- UNC13C (unc-13 homolog C)
- VAV3 (vav guanine nucleotide exchange factor 3)
- ZPLD1 (zona pellucida like domain containing 1)
